Organism: Homo sapiens
Source: Harmonizome dataset DepMap CRISPR Gene Dependency
Set type: cell line
Association: gene-cell line associations by sensitivity of cell line to gene knockdown
Measurement: relative cell proliferation

Genes (653):
SNX24 CHAT NAP1L2 SOD3 ATP1A4 LMBRD1 CDYL2 OR8B8 ACSS1 DDIT4L MSTN USP6NL LMCD1 IRX4 LRFN3 SLC5A10 MYRIP HLA-DPA1 RETN HLA-DOB SERPINF2 CBX6 FAM217B TGM4 COL20A1
IGLL5 TRIM6 SHROOM1 ADGRF4 GXYLT2 CD80 PGAP1 ZNF75A PPP1R42 LRRIQ1 GOLGA5 LGALS12 NKAPL ZNF266 ANO4 ISLR2 SRRM5 SNPH CCDC127 ERICH3 HOOK3 CLEC10A GABRG2 ZNF451 OR4K17
OGFRL1 TAS2R14 PDLIM5 NT5DC1 PHF3 PI15 FAXC PLEKHM2 PKIA SERTAD4 KCNK9 DCLK1 KALRN DEDD2 ZXDB ZNF491 COL6A3 RASGRF1 MAGI2 PPP1R37 FUT3 BTRC CAMK1D L1TD1 ZNF251
ZNF177 DISP3 MUC4 ANKRD26 CD1D GNPTG C2orf42 FRK PAFAH1B3 VSX1 SLN BMP10 SHC3 TRAF3IP2 CCDC191 OR51A4 DAZL BST2 BHLHE23 CADM2 LTBP2 CLEC14A DUSP19 CD36 SCN1B
KCNE3 MANBAL TTC12 CSTA SPO11 OBSL1 CDCP1 HLA-G MLIP OR13C3 RNF32 KLF9 CFH PTPRM OR2A14 SGSH COL6A6 CDH9 ITGA7 TSPAN3 KCNA7 PEAK1 ASB9 CKAP4 CFAP221
SLC5A1 ZIC3 CAPN12 REC114 CRISPLD1 NFKBID NUFIP2 TSLIG3C DDX25 SHBG SLC25A27 PLAAT5 BCAP29 MINPP1 GABARAPL1 CISD1 ATP5MK ULK2 CREBL2 MYBPC3 SHOC1 CSNK1G3 TXNDC8 CC2D2B CNOT6L
SLC30A1 GFOD2 ZBTB43 HOXD1 SDC4 TDRKH KRTAP1-5 GSAP ACVR1C SPRR4 FOXL2NB S100A13 IGF1 GOLGA4 RHOBTB2 MROH1 C9 HLTF HTR1A C2orf72 ZNF33A NACAD HRNR PTH2 KLK8
SLC16A12 ALDH3A2 PTPRT ADO ZNF567 SPARC CALHM2 GPR151 PRPS1L1 DNAH9 APOM ZNF587B CX3CL1 OR5H14 PHGDH INPP5F GALR2 MFNG TIMP3 CPNE1 PLAC9 BBIP1 TSACC CDKN2C PREPL
ZNF570 NPW FRMPD1 GKN2 SOX8 CFAP45 SLC49A4 SPTB ZNF562 SLC26A4 FUZ SLC36A1 DCD ERLIN1 BTNL8 SH3PXD2A PPP1R14A JAG1 LRRTM1 LPIN2 FABP2 LONP2 BCL9 CA12 SEMA3A
BTBD9 PACRG MUC22 BCL7B NEFM FCGRT CTXN1 FXR2 CBLB RIPPLY2 GCNT4 FZD8 DCLK3 KBTBD3 FKBP5 IP6K3 ZNF471 SLC48A1 OR2V1 NTN4 BRINP1 OR4A16 CCDC110 PRR19 PGK2
TMEM143 KPLCE FSCB SERPINB8 GUF1 TRIQK SLC6A11 PNPO LFNG NIPAL2 SERPINB12 TRIM3 SYNGR2 PYROXD2 P2RX3 CBLN2 ZSCAN18 TMEM35A HACE1 KRTAP21-2 EFHC1 GSTA5 PSD LZTS3 STK3
GSTA2 PLCE1 PURA CEP15 POU3F1 LGALSL HORMAD1 GAPT NDST4 PLCB2 C1orf226 PANX3 SLC15A3 DGCR2 ESYT1 DEFB129 FLG2 FRS2 AP1S2 BDNF SCGB2A1 IL10RB SYTL5 ADGRF1 CABP2
IGFBP3 OR5M10 TBC1D30 MTAP TMEM106B ADCY8 DNAAF9 KRT5 TBL2 NAT1 PRKD2 CEP76 MAB21L3 SLC2A4RG ZNF235 TSPYL6 HPS4 LHX9 SYT14 HRH3 HCST PLEKHB1 EDN2 OSBP2 FAM227B
DLX3 DHX34 TNP2 GRM2 TTC3 PRKCA BMAL1 ZNF488 UNC80 CDC50B HOXB5 AKR1D1 PKNOX2 OR4B1 OR52L1 TDRD6 DSG1 DUSP8 TNK1 WEE2 MFSD2B VAX1 RTN2 SPINDOC PANX2
ADGRG4 PYHIN1 SFN OR5B17 ASB6 MAN1A1 KRTAP5-5 FSD1 NOTCH3 FGFRL1 RDM1 TAF4B OSBPL10 HIPK1 SLC27A2 BRD1 PLEKHA7 AKAP6 PATJ CBLL2 SMC1B ZPBP DEAF1 RCSD1 P3H2
TTC38 GULP1 ADH4 KCNJ3 SRGAP3 QPCT PAIP2 MMRN1 TF CAPSL DEFB113 MANEAL PM20D2 TRPC4 RAB4A SLC38A1 TEX38 ARHGAP30 NUPR2 GUCA1C ZNF706 SEC14L4 CNFN CALHM4 APH1A
KBTBD13 PGAP3 OR2K2 BEND2 TRIM49B CRISP2 MAIP1 RLN3 SHCBP1L CASQ2 AHNAK KBTBD11 UNC5CL TMEM101 HAGHL DFFB LRRD1 ECHDC2 NOMO1 ALKBH7 NPAS4 PCDHGA10 IGFBP5 SULT1C4 CLPTM1L
ZNF507 STAP2 LRRC3 TNNI3K HFM1 ZNF580 B3GALT2 NR1I3 ACADSB TMEM71 UTS2B PRICKLE2 CAPN2 CNNM3 IGF2BP2 KRTAP19-5 YTHDC2 TENT5B CDO1 NUTM2G ISM2 SCYL3 TSLP CD8A RAG1
MAGEB10 PCDHGA12 TSHR CATSPER1 UTF1 SLAMF6 APOBEC3H DMPK LYSMD4 C10orf53 H2BC26 OR6T1 LRCH3 ALDH1A2 UBE4A TSNAX RHOH DOP1A CABP1 MTUS1 PSKH2 OR6Y1 TMEM205 ZNF415 NIPSNAP3A
GFY RNF123 RIMS1 CCDC90B LRP1B PLA1A SV2C DGCR6 WWP2 OTUD1 SYTL4 NKD1 ZNF181 SSTR5 ZNF260 ZNF630 CHRNA3 C6orf58 CDKN2A ZNF324 SIDT1 HEXB PRR23A SYNGR1 ITPKB
DPY19L4 PTPRB FZD9 KANSL1L OR5A2 C4BPA C19orf18 CFAP96 RHOBTB3 FEM1C RAB4B RASD1 AGTR1 SRGAP1 CDH16 FICD RERG CC2D2A PPFIBP2 LTF TNFSF8 KANK3 SACK1C GPX8 AWAT1
RIDA NLRP6 C17orf78 MUC7 PCED1A CTTN USP21 NISCH DUSP16 STK32A PSG5 CDK20 MTRF1 SLC10A4 TBC1D22B SFT2D1 OR1M1 CSAD UBE2Z HS6ST2 FAAH2 B3GAT1 GJD3 SYNPR IL5
MAGI1 PCDHGB1 FAM91A1 FHL5 MAGEA10 YWHAQ THUMPD2 PLXNA3 FAM9A HLCS GPR20 CD3D STMN3 SAR1B MMEL1 SYDE1 HSD17B1 NFKBIE SLC31A2 ZNF69 NAXD XG DSEL ARHGAP19 SPPL2C
MXD4 SAXO4 BNIP3 ZNF831 PGAP6 FBLN5 RNASE3 CLDN22 AKTIP TBC1D31 CAMTA1 IRX5 TSTD1 CHL1 B3GAT2 RAPGEF5 UGT1A8 GSDMB CXXC4 MEIOC STARD3NL POMGNT1 OR5H15 SOX2 ZNF486
GNPDA2 IQCF6 SYT11 SPICE1 H3C12 ECHDC3 ATF6B XIRP2 SPOPL CA8 NXNL2 SLC25A5 BCAN FOCAD HAO2 CASP1 HACD3 YIPF2 TEKT5 TAMALIN OR8G5 STAU2 FFAR2 CBR3 PWWP3B
CBLN4 PCGF6 DEFB119 DNTT ARF5 TBX3 MOB3C SLC37A2 LCE3A LAMC2 ZNF135 RAB23 PLPPR5 LONRF3 YWHAH PERP ATG4A ATP2B1 TACR1 ARHGAP11A KRTAP5-11 PTH2R TUSC3 PCDHGA5 SYCP3
SLC25A2 MIB2 ADGRG7

Gene list: J82
Link: https://depmap.org/portal/cell_line/ACH-000396
